# htert

Organism: Homo sapiens
Source: Harmonizome dataset GeneRIF Biological Term Annotations
Set type: biological term
Association: gene-biological term associations from literature-supported statements describing functions of genes
Measurement: association by literature curation

Genes (129):
ACD, AKT1, AURKA, AURKB, BCL2, BCL2L1, BIRC5, BMI1, BRCA1, CASP3, CCND1, CD19, CD44, CDK4, CDKN1A, CDKN1B, CDKN2A, CHEK2, CSF1R, CTBP1, CXCL12, CXCR4, DAPK1, DEK, E2F1,
EGFR, EGR1, ELAC2, EPO, ERBB2, ESR1, ETS2, ETV1, EYA4, FADD, FGF2, FUT4, G6PD, GATA4, GRHL2, GSK3B, H3-4, HDAC1, HIF1A, HNRNPD, HNRNPK, HSP90AA1, IFI16, IFNG, IGF1,
IHH, IRF1, JUND, KDM1A, KDM5A, KLF4, KLK3, KRT19, KRT5, LEP, LMNA, MAD1L1, MAPK1, MBD2, MCM5, MCRS1, MDM2, MGMT, MIR498, MKI67, MMP9, MNT, MXD1, MYC, NAT10,
NFATC2, NFX1, NME1, NOS3, NOTCH1, NRAS, NUCLEOLIN, PAWR, PAX8, PCGF2, PCNA, PIK3CA, PIK3CG, PINX1, POT1, POU5F1, PPP1CA, PPP2CA, PRKD1, PTGES3, RAB9A, RANBP2, RB1, RELA, RUVBL2,
SCYL1, SENP1, SIN3A, SIRT1, SMAD3, SMG6, SP1, SP3, STAT3, TAL1, TCEAL7, TEP1, TERC, TERF1, TERT, TFAP2B, TGFB1, THBS1, TNFSF10, TP53, TP63, UBE3A, USF1, USF2, VEGFA,
WT1, XRCC5, XRCC6, ZFP42
